L-amino acid transmembrane transporter activity
Homo sapiens, Gene Ontology annotations

Enables the transfer of an L-amino acid from one side of a membrane to the other. L-amino acids are the L-enantiomers of amino acids.

Identifier: GO:0015179
Parent terms: is a amino acid transmembrane transporter activity; is a carboxylic acid transmembrane transporter activity
Child terms with annotated genes: L-ornithine transmembrane transporter activity (5); L-histidine transmembrane transporter activity (5); L-tyrosine transmembrane transporter activity (1); L-valine transmembrane transporter activity (1); L-glutamate transmembrane transporter activity (16); L-alanine transmembrane transporter activity (9); L-asparagine transmembrane transporter activity (8); L-aspartate transmembrane transporter activity (9); L-cystine transmembrane transporter activity (4); L-glutamine transmembrane transporter activity (8); L-isoleucine transmembrane transporter activity (3); L-lysine transmembrane transporter activity (11); L-leucine transmembrane transporter activity (7); L-methionine transmembrane transporter activity (1); L-phenylalanine transmembrane transporter activity (2); L-proline transmembrane transporter activity (7); L-serine transmembrane transporter activity (7); L-threonine transmembrane transporter activity (1); L-tryptophan transmembrane transporter activity (3); L-cysteine transmembrane transporter activity (3); L-hydroxyproline transmembrane transporter activity (1); L-arginine transmembrane transporter activity (16); L-kynurenine transmembrane transporter activity (1); N(6),N(6),N(6)-trimethyl-L-lysine transmembrane transporter activity (1)
Aspect: molecular function
Evidence codes: IBA biological aspect of ancestor; IDA direct assay; IEA electronic annotation; IMP mutant phenotype; ISS sequence or structural similarity; TAS traceable author statement

Genes annotated directly (5):
- SLC47A1 (solute carrier family 47 member 1): enables, IMP (has input N(omega),N(omega)-dimethyl-L-arginine; has target start location external side of plasma membrane; has target end location cytoplasmic side of plasma membrane; part of amino acid import across plasma membrane) PMID:23864433
- SLC22A2 (solute carrier family 22 member 2): enables, IMP (has input N(omega),N(omega)-dimethyl-L-arginine; has target start location external side of plasma membrane; has target end location cytoplasmic side of plasma membrane; part of amino acid import across plasma membrane) PMID:23864433
- SLC38A1 (solute carrier family 38 member 1): enables, TAS; ISS (has input L-cysteine; has input L-alanine; has input L-asparagine; has input L-serine; has input L-glutamine); IEA
- SLC3A1 (solute carrier family 3 member 1): enables, IEA
- SLC7A2 (solute carrier family 7 member 2): enables, IDA (has input N(omega),N(omega)-dimethyl-L-arginine; has target start location external side of plasma membrane; has target end location cytoplasmic side of plasma membrane; part of amino acid import across plasma membrane) PMID:23864433

Genes annotated directly: enables, IBA (6):
SLC38A11, SLC38A4, SLC38A9, SLC38A10, SLC38A8, SLC7A7

Genes annotated directly: enables, IBA; IEA (6):
SLC43A1, SLC43A2, SLC7A10, SLC7A13, SLC7A5, SLC7A8

Further genes annotated to more specific terms (47):
CTNS, MFSD12, SFXN1, SFXN3, SLC15A4, SLC16A10, SLC17A6, SLC17A7, SLC17A8, SLC1A1, SLC1A2, SLC1A3, SLC1A4, SLC1A5, SLC1A6, SLC1A7, SLC25A12, SLC25A13, SLC25A15, SLC25A18, SLC25A2, SLC25A22, SLC25A29, SLC25A45, SLC36A1,
SLC36A2, SLC36A3, SLC36A4, SLC38A2, SLC38A3, SLC38A5, SLC38A6, SLC38A7, SLC3A2, SLC66A1, SLC66A1LP, SLC6A15, SLC6A20, SLC6A7, SLC7A1, SLC7A11, SLC7A3, SLC7A4, SLC7A6, SLC7A9, TMEM44, UCP2
